Organism: Homo sapiens
Source: miEAA, GO Annotations indirect mature

microRNAs (157):
hsa-miR-548a-5p, hsa-miR-7114-3p, hsa-miR-4270, hsa-miR-6780b-5p, hsa-miR-548l, hsa-miR-148b-3p, hsa-miR-339-5p, hsa-miR-4747-5p, hsa-miR-6511b-3p, hsa-miR-548ad-5p, hsa-miR-1285-3p, hsa-miR-412-3p, hsa-miR-3622a-3p, hsa-miR-548ab, hsa-miR-374a-5p, hsa-miR-548w, hsa-miR-1324, hsa-miR-4717-5p, hsa-miR-296-3p, hsa-miR-4756-5p, hsa-miR-4771, hsa-miR-885-3p, hsa-miR-3183, hsa-miR-5590-3p, hsa-miR-6765-3p,
hsa-miR-324-5p, hsa-miR-6886-3p, hsa-miR-548as-5p, hsa-let-7b-5p, hsa-miR-34c-5p, hsa-miR-378a-5p, hsa-miR-548am-5p, hsa-miR-23b-3p, hsa-miR-5704, hsa-miR-548bb-5p, hsa-miR-2115-5p, hsa-miR-6780a-3p, hsa-miR-486-3p, hsa-miR-548c-5p, hsa-miR-6847-3p, hsa-miR-16-5p, hsa-miR-2110, hsa-miR-559, hsa-miR-4437, hsa-miR-3921, hsa-miR-34a-5p, hsa-miR-6883-5p, hsa-miR-744-5p, hsa-miR-7845-5p, hsa-miR-548o-5p,
hsa-miR-1321, hsa-miR-7111-3p, hsa-miR-1912-3p, hsa-miR-6785-5p, hsa-miR-149-3p, hsa-miR-449a, hsa-miR-3667-3p, hsa-miR-96-5p, hsa-miR-4745-3p, hsa-miR-548aq-5p, hsa-miR-4526, hsa-miR-4723-3p, hsa-miR-605-5p, hsa-miR-4766-5p, hsa-miR-1273h-3p, hsa-miR-548j-5p, hsa-miR-3121-3p, hsa-miR-92b-3p, hsa-miR-6740-3p, hsa-miR-4533, hsa-miR-4725-3p, hsa-miR-654-3p, hsa-miR-4528, hsa-miR-7843-3p, hsa-miR-8054,
hsa-miR-127-5p, hsa-miR-548ay-5p, hsa-miR-3166, hsa-miR-3919, hsa-miR-185-5p, hsa-miR-148a-3p, hsa-miR-26a-5p, hsa-miR-6754-3p, hsa-miR-4750-3p, hsa-miR-548d-5p, hsa-miR-15a-3p, hsa-miR-6769b-3p, hsa-miR-769-5p, hsa-miR-3614-3p, hsa-miR-612, hsa-miR-301a-5p, hsa-miR-4635, hsa-miR-3187-5p, hsa-miR-548ar-5p, hsa-miR-3191-5p, hsa-miR-548b-5p, hsa-miR-1538, hsa-miR-3660, hsa-miR-6719-3p, hsa-miR-1180-5p,
hsa-miR-3123, hsa-miR-548av-5p, hsa-miR-548ap-5p, hsa-miR-324-3p, hsa-miR-449b-5p, hsa-miR-548i, hsa-miR-5581-5p, hsa-miR-193b-3p, hsa-miR-152-3p, hsa-miR-182-5p, hsa-miR-4739, hsa-miR-4297, hsa-miR-7112-5p, hsa-miR-6860, hsa-miR-3622b-3p, hsa-miR-4728-5p, hsa-miR-6721-5p, hsa-miR-4733-3p, hsa-miR-6881-3p, hsa-miR-4271, hsa-miR-6730-3p, hsa-miR-5571-5p, hsa-miR-4653-5p, hsa-miR-938, hsa-miR-939-3p,
hsa-let-7c-5p, hsa-miR-320a-3p, hsa-miR-146a-3p, hsa-miR-193a-3p, hsa-miR-6754-5p, hsa-miR-5196-5p, hsa-miR-142-5p, hsa-miR-4786-3p, hsa-miR-615-3p, hsa-miR-1226-3p, hsa-miR-548au-5p, hsa-miR-1-3p, hsa-miR-548y, hsa-miR-301b-5p, hsa-miR-548k, hsa-miR-4764-3p, hsa-miR-4524b-3p, hsa-miR-1295b-5p, hsa-miR-548h-5p, hsa-miR-652-3p, hsa-miR-5189-5p, hsa-miR-5088-5p, hsa-miR-4441, hsa-miR-23a-3p, hsa-miR-548ak,
hsa-miR-7110-3p, hsa-miR-645, hsa-miR-6511a-3p, hsa-miR-802, hsa-miR-4721, hsa-miR-548ae-5p, hsa-miR-935

microRNA set: regulation of nucleic acid-templated transcription (GO:1903506)
